phosphatidylinositol kinase activity (GO:0052742)
Caenorhabditis elegans, WormEnrichr library GO Molecular Function AutoRIF

Set type: genes linked to the term through PubMed papers that mention both

Genes (37):
ppk-1 pdk-1 epg-6 unc-77 nca-2 atg-2 daf-18 ced-10 ins-18 gpr-1 daf-2 epg-5 daf-16 acn-1 akt-2 sir-2.1 akt-1 unc-64 atg-18 unc-68 egl-15 pha-4 rict-1 hsf-1 ced-7
vpr-1 oxi-1 cccp-1 age-1 mev-1 csnk-1 ins-33 pbo-4 mtm-3 ins-3 lin-5 piki-1
